Transcription factor: Gata4 (GATA binding protein 4) (part 3 of 5)
Species: Mus musculus
Database: UniBind robust binding sites
Method: ChIP-seq peaks with a well-placed motif match, within 1000 bases of a transcription start site; from most of the collection's experiments

Genes with a site, most supported first, continued:
Iigp1, Smim3, Dctn4, Ndst1, Hmgxb3, Slc26a2, 1500015A07Rik, Spink13, Txnl1, Wdr7, Gm50143, Gm50160, Mppe1, Impa2, Spire1, Rnmt, Mims1, ENSMUSG00000088659, 4930503L19Rik, Stard6, Gm18963, Zbtb7c, ENSMUSG00000118311, ENSMUSG00000118294, Ier3ip1,
ENSMUSG00000117732, Pias2, ENSMUSG00000090451, 4931439C15Rik, Gm18978, Rbfaos, Hsbp1l1, ENSMUSG00000097593, Atp9b, Gm37216, Cndp2, Cd226, Lrp5, 1810055G02Rik, Gm36608, Chka, ENSMUSG00000082848, LOC132660285, Ap5b1, Rela, Ehbp1l1, Gm16538, ENSMUSG00000098462, Slc25a45, Znhit2,
Cdca5, Zfpl1, Map4k2, Rasgrp2, Esrra, Gpr137, Bad, Atl3, Gm25855, Gm24452, Gm25894, ENSMUSG00000108414, Stx5a, Mir6992, Ubxn1, Snora57, 1810009A15Rik, Mir5136, Gm49416, Ganab, Fads3, ENSMUSG00000117700, ENSMUSG00000064032, Ddb1, Tkfc,
Tmem132a, Ms4a10, Patl1, Tle4, Ostf1, Nmrk1, Rorb, ENSMUSG00000118047, 1110059E24Rik, Apba1, Dmrt2, 2610016A17Rik, Rcl1, A930007I19Rik, Brd10, Ranbp6, Gm26046, Atad1, Acta2, Gm50239, Ifit3b, Rpp30, Gm47735, Tnks2, Btaf1,
Ccnj, Pik3ap1, Lcor, Arhgap19, Rrp12, Gm46644, Exosc1, Zdhhc16, Crtac1, R3hcc1l, Slc25a28, BC037704, Scd1, Pax2, 4930414N06Rik, Mrpl43, Twnk, Btrc, Gm50196, Actr1a, Sufu, ENSMUSG00000094400, Taf5, Gsto2, ENSMUSG00000088855,
ENSMUSG00000097636, Gm50402, Gpam, Acsl5, Habp2, Ccdc186, 4930449E18Rik, Atrnl1, 1810035K13Rik, Slc18a2, Gm29261, ENSMUSG00000110210, Sfxn4, Grk5, Fam171a1, Nmt2, Gm22005, Rpp38, Prpf18, Echdc3, Gata3, Gm37975, Ankrd16, Fbh1, Gm37811,
Gm13320, Arl5b, Nsun6, ENSMUSG00000086340, Mir7655, 4930447M23Rik, Gm13378, Gm13357, Abi1, Acbd5, Yme1l1, Mastl, Phpt1, Rabl6, Lcn5, Bmyc, Gpsm1, Notch1, Gm20532, Slc2a6, Tsc1, Ntmt1, Prrx2, Tor1b, Swi5,
Bbln, Slc25a25, Gm37169, Eeig1, St6galnac6, Niban2, Gm13523, Zbtb34, ENSMUSG00000085742, Fbxw2, Phf19, Gm35202, Ttll11, ENSMUSG00000081496, Or1j9-ps1, Rc3h2, Nek6, ENSMUSG00000085201, Rpl35, Gm18791, Scai, Qtman, ENSMUSG00000100135, Gm13475, Gm13481,
Rnd3, Rbm43, Rprm, Gpd2, ENSMUSG00000054181, Gm13535, Upp2, Tanc1, Wdsub1, ENSMUSG00000086603, Baz2b, Itgb6, Gm13617, ENSMUSG00000109667, Lrp2, Phospho2, Cfap210, Mettl5, ENSMUSG00000085735, Ubr3, Myo3b, ENSMUSG00000064263, Gm13663, Pdk1, Cdca7,
Gpr155, Wipf1, Gm28640, Lnpk, ENSMUSG00000087205, Gm14427, Fkbp7, Ccdc141, Gm13943, Smtnl1, Slc43a1, ENSMUSG00000085135, Or5ak4, Or5m3b, Ptpmt1, ENSMUSG00000091037, Nr1h3, Acp2, ENSMUSG00000086206, Ddb2, ENSMUSG00000085976, Cd82, Accs, Ttc17, 2810002D19Rik,
ENSMUSG00000085417, Cd44, Ehf, Abtb2, Nat10, Caprin1, Fbxo3, 4931422A03Rik, A930018P22Rik, Pax6, ENSMUSG00000105450, Gm22813, Ccdc34os, Katnbl1, Fmn1, Aqr, Meis2, Mir674, Thbs1, Ccdc9b, Ivd, Knl1, Gchfr, Ino80, Chp1,
Zfp106, ENSMUSG00000065083, Ubr1, Trp53bp1, Gm14978, Ppip5k1, Ctdspl2, Eif3j1, ENSMUSG00000104603, B2m, Sqor, ENSMUSG00000053615, Shc4, Fam227b, Tmem87b, Zc3h6, ENSMUSG00000085485, Ubox5, Fastkd5, Tmem230, Gpcpd1, Gm22245, Chgb, ENSMUSG00000085504, ENSMUSG00000080711,
Ralgapa2, Csnk2a1, Id1, Ttll9, Kif3b, Actl10, Chmp4b, ENSMUSG00000109877, Ahcy, Procr, Gm37274, Epb41l1, Rab5if, ENSMUSG00000098750, Samhd1, Blcap, Lpin3, ENSMUSG00000087147, Mir7003, Oser1, ENSMUSG00000099632, Sdc4, ENSMUSG00000088226, ENSMUSG00000085274, Cse1l,
Ddx27, Gm23201, ENSMUSG00000077698, A530013C23Rik, Gm14321, Tshz2, AY702102, Pmepa1, Pmepa1os, Rab22a, Ppp4r1l-ps, Vapb, Nelfcd, Ctsz, Psma7, Ss18l1, Mrgbp, Eef1a2, Helz2, Zfp512b, Tcea2, Pkia, Snx16, Bhlhe22, Cp,
Hps3, Gm43672, Nceh1, Tnfsf10, Tnik, Prkci, Kcnmb2, Zfp639, Gm29135, Mccc1os, Gm17835, Ccna2, Bbs7, Bltp1, Cetn4, Bbs12, Gm43439, Fgf2, Ankrd50, Hspa4l, Gm38128, Gm37854, ENSMUSG00000103012, Gm5103, 5031434O11Rik,
Gm38200, ENSMUSG00000102808, Maml3, Gm20402, Gm30292, Cog6, Gm43804, Gm30735, Gm42843, P2ry1, ENSMUSG00000102564, Gm34240, Gm26442, ENSMUSG00000102677, Gm35584, Sptssb, Golim4, Gm43326, ENSMUSG00000102191, Mir7010, Gucy1a1, Npy2r, Gm26771, Fbxw7, Gm42812,
Gatb, ENSMUSG00000085527, Insrr, Mrpl24, 1700113A16Rik, Pmf1, Ubqln4, ENSMUSG00000093390, Msto1, Gba1, Mir92b, ENSMUSG00000097004, Flad1, Cks1b, Shc1, Ltap1, Ubap2l, Jtb, Ints3, Gm16048, Snx27, Gm4349, Ensa, Tars2, ENSMUSG00000105093,
Prpf3, Anp32e, H3c13, ENSMUSG00000097299, ENSMUSG00000097539, ENSMUSG00000094812, Pex11b, Gm42957, Pias3, Nudt17, Acp6, Pde4dip, Spag17, Tent5c, Gm43465, Ptgfrn, Nhlh2, A230001M10Rik, Gm42679, Sike1, ENSMUSG00000054379, Gm25009, Gm43256, Gm23077, Magi3,
Inka2, Gm12500, Atxn7l2, Psma5, ENSMUSG00000085102, Mybphl, Gm22942, Clcc1, Aknad1, Prpf38b, ENSMUSG00000105509, S1pr1, Gm9889, Vcam1, Dbt, Gm42457, Gm42893, Slc35a3, Gm43542, Frrs1, Gm42892, Plppr5, Ptbp2, Alg14, Cnn3,
Gm42928, Gm42929, F3, Gm43823, Arhgap29, Gm43158, Fabp2, Usp53, Sec24d, C230031I18Rik, Pla2g12a, ENSMUSG00000065788, Lef1, Lef1os1, Gm42449, ENSMUSG00000106230, Nfkb1, Ppp3ca, Gm42822, Emcn, ENSMUSG00000105676, Eif4e, Mir1956, Gtf2b, Gm24457,
Pkn2, Gm43447, Clca3a2, Ccn1, ENSMUSG00000097183, Gm43408, 4930503B20Rik, ENSMUSG00000065138, Usp33, Gm42710, ENSMUSG00000064731, Negr1, ENSMUSG00000085084, ENSMUSG00000105803, Zranb2, ENSMUSG00000105834, Gm23941, 8430436N08Rik, Asph, Plekhf2, Dpy19l4, Fsbp, ENSMUSG00000085027, Cibar1, Otud6b,
Gm11844, Gm37355, Mmp16, Cpne3, Pnisr, Lyrm2, Ube2j1, 4933421O10Rik, C9orf72, ENSMUSG00000084828, Gm12391, Aptx, Dcaf12, Gm26084, Dnajb5, Rusc2, Fam221b, Tmem8b, Or13c7c, ENSMUSG00000099252, ENSMUSG00000086211, Trmt10b, Slc25a51, ENSMUSG00000088892, Shb,
Nans, Coro2a, 4930522O17Rik, ENSMUSG00000083735, ENSMUSG00000081504, ENSMUSG00000084144, Klf4, ENSMUSG00000082613, ENSMUSG00000073846, Svep1, Dnajc25, ENSMUSG00000092345, Ptbp3, ENSMUSG00000046145, Inip, Orm2, Megf9, Gm11228, Tle1, C630043F03Rik, Ptprd, Gm11268, Zdhhc21, ENSMUSG00000096801, Gm27046,
ENSMUSG00000080793, Cntln, Slc24a2, Gm12600, Wincr1, Gm12602, Cdkn2a, Cdkn2b, ENSMUSG00000085835, ENSMUSG00000084939, Cyp2j6, ENSMUSG00000085710, Atg4c, Gm12706, Dynlt5, Mier1, Gm37253, Ssbp3, ENSMUSG00000085549, Magoh, Cpt2, Scp2, Zyg11a, Cc2d1b, Gm12743,
Kti12, Osbpl9, Elavl4, Gm12830, Foxd2, Foxd2os, Stil, Mast2, Gpbp1l1, Kif2c, Rnf220, ENSMUSG00000087228, Ipo13, Gm12868, P3h1, AU022252, Ybx1, Gm37817, Ccdc30, Guca2a, Mir7015, Smap2, ENSMUSG00000086153, ENSMUSG00000089588, Mnmip1,
AU040320, Zmym4, Smim12, CK137956, Azin2, Rnf19b, 1700086P04Rik, Ptp4a2, Pef1, Zcchc17, Snrnp40, ENSMUSG00000070717, Oprd1, Snora44, ENSMUSG00000064949, Sesn2, Gm12981, Xkr8, Ahdc1, Nr0b2, Gm29942, Ubxn11, Cnksr1, Rhd, Pnrc2,
Kdm1a, ENSMUSG00000080806, Ddost, Pla2g2c, Iffo2, Gm13074, Efhd2, Gm29367, ENSMUSG00000085922, Mir7021, ENSMUSG00000082779, ENSMUSG00000094849, Miip, Fv1, Nppa, Agtrap, Kif1b, Gm13070, Spsb1, Phf13, Tprg1l, Nadk, Tmem240, 1500002C15Rik, Aurkaip1,
Ints11, Cptp, Agrn, Fam133b, Gm43017, Krit1, Ankib1, Cyp51, Fzd1, ENSMUSG00000093159, Cdk14, ENSMUSG00000086528, Gm42685, Rundc3b, Gm15611, Tmem243, Gm42676, Hgf, Napepld, ENSMUSG00000105987, Klhl7, Kcnh2, Nos3, Abcf2, Mir671,
Galnt11, ENSMUSG00000054116, Rnf32, A230098N10Rik, Selenoi, Tmem214, Cad, Trim54, Ppm1g, Ift172, Gckr, Gm43692, Prr14l, Slbp, ENSMUSG00000106834, Nsd2, Msantd1, Rgs12, Cpz, Acox3, Gm42507, Gm24878, Wfs1, Gm36017, Gm43506,
ENSMUSG00000105224, Gm43509, Lcorl, ENSMUSG00000105459, ENSMUSG00000105442, Gm43176, C130083M11Rik, Smim20, Gm45495, Stim2, 4932441J04Rik, Arap2, ENSMUSG00000083100, C030018K13Rik, Fam114a1, Mir574, Klhl5, Gm42725, Rbm47, Limch1, Shisa3, ENSMUSG00000106947, Gm42569, Atp10d, Corin,
Txk, Slain2, Gm42734, Sgcb, Gm43799, Spata18, Scfd2, Aasdh, Ppat, Paics, Polr2b, Noa1, Gm34648, Gm25765, Cenpc1, Gm43057, Ythdc1, Dck, Adamts3, Ereg, Gm19610, Gm6450, ENSMUSG00000089809, Gm9932, 5430416N02Rik,
Arhgap24, Slc10a6, Hsd17b11, ENSMUSG00000097877, Gm55006, ENSMUSG00000085771, Zfp326, ENSMUSG00000099061, Gm29464, Tmed5, Slc49a3, Chek2, Hscb, Tpst2, Myo18b, Coro1c, Ssh1, Ung, Mmab, Mvk, Fam222a, Gltp, Ankrd13a, 4930515G01Rik, Triap1,
Gatc, Cox6a1, ENSMUSG00000107288, ENSMUSG00000107353, Cit, Vsig10, ENSMUSG00000072688, Gm26411, 1700021F13Rik, Gm5563, Gm10390, Rita1, Oas3, Gm43069, Tmem116, Erp29, Gm42866, ENSMUSG00000104872, Gm42829, Gm43409, Zcchc8, Denr, Bri3bp, Aacs, Zfp11,
Psph, Sumf2, Gusb, Ndufa12-ps, ENSMUSG00000106570, Gm43019, Gm28616, Rcc1l, B230377A18Rik, Mir3965, Gm50473, Mettl27, Abhd11, Gm43091, Styxl1, Mdh2, Polr2j, Prkrip1, Srrt, Gm36266, Gm15498, Pilrb2, Ap4m1, Mcm7, Zfp157,
ENSMUSG00000092916, Gm43338, Eif3b, Lfng, Gm43703, Ttyh3, Gna12, Gm43708, Fbxl18, Actb, Ints15, Gm42501, Aimp2, ENSMUSG00000079109, Ccz1, ENSMUSG00000093856, Baiap2l1, Dmrt1i, Trrap, Gm9710, Cdk8, Gm15721, Ubl3, 2210417A02Rik, Gm15411,
Uspl1, Mm2pr, Medag, Stard13, Bet1, Col1a2, Gm43921, Pdk4, 1700019G24Rik, Nxph1, Phf14, Thsd7a, Tfec, D830026I12Rik, ENSMUSG00000098570, Ing3, Hilpda, Rncr4, ENSMUSG00000087846, Klhdc10, Cpa2, ENSMUSG00000086922, Slc35b4, Cnot4, Creb3l2,
ENSMUSG00000107035, Trim24, Gm23010, 5830405F06Rik, 2010310C07Rik, Tas2r126, Cntnap2, Ezh2, Mir704, Zfp282, Zfp862-ps, Atp6v0e2, 1700026J14Rik, Aoc1, Aoc1l3, Malsu1, Npy, Cycs, 5430402O13Rik, Spmip4, Gm6559, Hnrnpa2b1, ENSMUSG00000098537, Hoxa7, Hoxa10,
ENSMUSG00000059159, Tax1bp1, Gm43966, Wipf3, Scrn1, ENSMUSG00000108080, ENSMUSG00000092903, Nap1l5, ENSMUSG00000107700, Gm44052, ENSMUSG00000096560, Eif2ak3, Spmip9, Gm43906, Rmnd5a, Atoh8, Usp39, Vamp5, Eva1a, Gm19287, Tet3, Paip2b, Zfp638, Cct7, Pradc1,
Nat8f5, Nat8f6, Dusp11, 4930553P18Rik, Anxa4, Aplf, E230015B07Rik, Rab43, Cnbp, ENSMUSG00000107798, Hmces, Gm26636, Rpn1, Gm44430, Chst13, ENSMUSG00000107397, ENSMUSG00000097693, 1810044D09Rik, Grip2, Gm7812, Lrig1, Frmd4b, ENSMUSG00000094510, Gm20705, Gm18422,
Rybp, Gm43953, Cntn4, Trnt1, Crbn, ENSMUSG00000098674, Gm43865, Setd5, Brpf1, Gm43935, Ogg1, Gm15492, Emc3, Fancd2, Sec13, Hrh1, Plxnd1, Marchf8, Gm44957, Or6d13, 6820426E19Rik, Hnrnpf, Zfp248, Gm16556, Gm5112,
Clec4e, Pex5, Atn1, Gnb3, Cops7a, ENSMUSG00000065765, Ing4, Gm44597, ENSMUSG00000101191, Vwf, Ano2, Gm38404, Tspan9, Gm44420, Clec1b, Ybx3, Smim10l1, 2810454H06Rik, Hebp1, Plbd1, Wbp11, Rerg, Mgst1, Lmo3, ENSMUSG00000108229,
Plekha5, Gm44013, Pyroxd1, Recql, Abcc9, ENSMUSG00000072677, Sox5os3, Lmntd1, Gm43909, Bhlhe41, ENSMUSG00000085414, Bmal2, ENSMUSG00000107964, Ccdc91, ENSMUSG00000072660, Sinhcaf, Dennd5b, Etfbkmt, Myadm, Prkcg, Leng1, Tsen34, Mboat7, Gm15873, Ube2s,
U2af2, Gm45133, Gm45841, Gm36371, Peg3, Zfp606, ENSMUSG00000109724, Rps5, Zfp541, Inafm1, Bbc3, Dact3, 9330104G04Rik, Vasp, Clptm1, Apoe, Tomm40, Gm16174, Gm44651, Zfp111, Zfp94, Lipe, Ccdc97, Egln2, Rab4b,
Itpkc, ENSMUSG00000084974, Zfp59, Zfp850, Dyrk1b, Eid2b, Ech1, Ggn, Yif1b, Gm44632, Zfp84, Zfp420, Zfp74, ENSMUSG00000063623, Zfp260, Zfp382, Capns1, Gm26810, Arhgap33, Psenen, U2af1l4, Gm49396, Pepd, ENSMUSG00000108333, Rhpn2,
Zfp536, 1600014C10Rik, AW146154, Gm20449, Zfp976, Siglecg, Lrrc4b, Atf5, ENSMUSG00000074141, Nup62, ENSMUSG00000109111, Scaf1, Kash5, ENSMUSG00000076036, ENSMUSG00000110357, Dbp, Sack1e, Cyth2, Gm45444, Tmem143, Syngr4, Gm45629, Ldhc, Tsg101, Prmt3,
Gm32633, Mir6416, Nsmce3, Snrpa1, Selenos, Gm45081, Gm23042, ENSMUSG00000087834, Lrrk1, ENSMUSG00000109039, Lysmd4, 1700112J16Rik, Lrrc28, Gm45102, Fam169b, ENSMUSG00000086628, Gm44886, Rgma, Gm44645, Gm44686, Gm26729, Agbl1, Isg20, Kif7, Ngrn,
Rccd1, Furin, Gm44851, Blm, Gm44931, Gm44899, Fsd2, Btbd1, Gm45867, Mex3b, ENSMUSG00000108861, Gm44723, Gm10610, Gm44826, Arnt2, Tyr, E230029C05Rik, Gm44860, Gm45220, Sytl2, Tmem126a, Gm44907, Tmem126b, Ccdc90b, Gm26981,
Rab30, ENSMUSG00000074024, Rsf1, Capn5, Gm44507, Emsy, Uvrag, Gm45185, Gdpd5, Rps3, Snord15a, Arrb1, Gm15635, Or2at4, Xrra1, Spcs2, Fam168a, ENSMUSG00000110301, Gm45319, Lrrc51, Numa1, Art5, Stim1, Rrm1, Or52d13,
Trim6, Trim5, Trim12a, Or52n2c, Rrp8, Stk33, 1700095J03Rik, Rpl27a, Akip1, 4930431P19Rik, Nrip3, ENSMUSG00000109749, Lyve1, Eif4g2, Mical2, ENSMUSG00000106046, Btbd10, Psma1, Pik3c2a, ENSMUSG00000108461, Nucb2, ENSMUSG00000108303, Gm44966, Abca15, Uqcrc2,
Gm45112, Igsf6, Arhgap17, Nfatc2ip, Tufm, Mapk3, Ppp4c, ENSMUSG00000000486, ENSMUSG00000108760, Zfp747, Zfp764l1, Zfp764, Prr14, Gm45204, Trim72, Gm44673, Sec23ip, Gm44672, Wdr11, Tacc2, Btbd16, ENSMUSG00000086108, Oat, Zranb1, Edrf1,
Gm45339, Ptpre, 9430038I01Rik, Pwwp2b, Adgra1, Gm45785, BC024386, Ifitm2, Gm45717, Taldo1, Krtap5-20, Ifitm10, Syt8, Igf2, Igf2os, Ins2, Ppfia1, Arhgef18, Stxbp2, Trappc5, Gm45231, Clec4g, Map2k7, Gm49320, Zfp958,
Shcbp1, ENSMUSG00000109056, Gm45076, Efnb2, ENSMUSG00000040467, ENSMUSG00000085573, Spaca7b, Slc9d1, Dcun1d2, ENSMUSG00000107742, Rasa3, Cdc16, Gm5907, Cln8, Angpt2, Agpat5, Ap3m2, ENSMUSG00000054822, ENSMUSG00000106605, Tcim, Gm45745, Mir8108, Nsd3, Lsm1, Bag4,
Thap1, Tti2, Snord13, Leprotl1, Gm45269, Cldn23, 5430403N17Rik, ENSMUSG00000110116, ENSMUSG00000110321, Pdgfrl, Pcm1, Gm45457, Pdlim3, Ing2, ENSMUSG00000074357, Glra3, Sap30, Mfap3l, 4930512H18Rik, Gm45518, Tmem192, Gm45242, Gm24677, Psd3, ENSMUSG00000110514,
Gm25661, Atp13a1, Zfp866, Lpar2, Sugp1, Mau2, Hapln4, Borcs8, Rfxank, ENSMUSG00000079033, Ssbp4, Ccdc124, Slc5a5, Gtpbp3, Plvap, Bst2, Zfp882, Eps15l1, Gm45779, Smarca5, Usp38, Gm45538, Rnf150, Ndufb7, Tecr,
Dnajb1, Gipc1, Ddx39a, Farsa, Mir7070, ENSMUSG00000109754, Rpgrip1l, Fto, Ces1a, Ces1d, Amfr, Polr2c, Cngb1, Setd6, Cnot1, 4930513N10Rik, Cdh8, A330008L17Rik, Cdh11, ENSMUSG00000064494, E2f4, Gfod2, Nrn1l, Pskh1, Slc12a4,
Slc7a6, Cdh1, Rpl10-ps2, Nqo1, Psmd7, Gm38318, Mir3108, Pkd1l3, Cmtr2, Cog4, Sf3b3, Mir1957b, Nudt7, ENSMUSG00000089723, Gcsh, Gm45747, Irf8, Zcchc14, Gm27030, Rnf166, Ctu2, Gm26497, Spire2, 4732419C18Rik, Gm45866,
Ccsap, Taf5l, Gm16237, Pcnx2, Gm26397, Nrp1, Mir1903, ENSMUSG00000075864, Gm10717, Cwf19l2, Birc2, ENSMUSG00000111061, Maml2, Cep57, Endod1, Amotl1, Bkgd, Taf1d, ENSMUSG00000077614, Mir7650, Gm22579, ENSMUSG00000111763, Smco4, Fat3, Gm50491,
Icam4, Kri1, Slc44a2, Gm39302, Dnm2, Dock6, Gm25861, Glb1l2, Gm5120, Vps26b, Ncapd3, Igsf9b, Gm48901, Gm27163, Gm27240, St3gal4, Dcps, Hyls1, Pate2, Pate1, Chek1, Slc37a2, Gm48081, Or8b12b, Zfp202,
Vps11, Gm47230, Mpzl2, Mpzl3, Gm48840, Cep164, Sidt2, A830035O19Rik, Cadm1, Gm47198, Nxpe4, Ppp2r1b, ENSMUSG00000099213, Zc3h12c, Npat, Atm, Acat1, ENSMUSG00000110867, Dnaja4, Hykk, Ube2q2, Nrg4, Gm23407, ENSMUSG00000097111, Gm37842,
Gm47176, Imp3, Gm5121, Mpi, Scamp2, Csk, Cd276, Nptn, Gm47271, Hexa, Gm49759, 9230112J17Rik, ENSMUSG00000095956, 2300009A05Rik, Gm16759, Map2k1, Dennd4a, Hacd3, Rasl12, Rbpms2, Snx1, Herc1, Ca12, Lactb, Mir190a,
Vps13c, Anxa2, Gcnt3, Rnf111, Sltm, Gm38111, Pigb, Pigbos1, ENSMUSG00000095631, Mapk6, 4933433G15Rik, Lysmd2, Gm37871, Gclc, Fbxo9, Cgas, ENSMUSG00000111827, Myo6, Impg1, 4930554C24Rik, Ibtk, ENSMUSG00000103715, Gm22830, Ripply2, Tbx18,
Ankrd34c, 4930524O08Rik, Zic1, Plscr1l1, Plscr4, Gm24200, Mir7656, ENSMUSG00000100825, Gk5, Atp1b3, Nmnat3, Faim, Mras, Il20rb, Gm47416, Srprb, Topbp1, Nphp3, Gm17041, Apeh, Ccdc71, Arih2, Slc25a20, Gm24259, Gm23034,
Pfkfb4, Gm38004, Shisa5, Cdc25a, ENSMUSG00000106208, Dhx30, Myl3, Gm10030, Rtp3, Mlh1, Epm2aip1, ENSMUSG00000052724, Gm48007, Ctdspl, Gm2415, Myd88, Acvr2b, 4930516B21Rik, Gorasp1, Ttc21a, Gm47069, Gm39460, Ss18l2, Snrk, Gm47122,
Ano10, Gm47126, 1110059G10Rik, Kif15, Tmem42, Gm9856, Gm49323, Lztfl1, Fyco1, Gm2774, ENSMUSG00000110834, Gpkow, Wdr45, Gm45208, Gripap1, Wdr13, Ftsj1, Kdm6a, Ndufb11, Rbm10, Usp11, Uxt, A230072C01Rik, Zfp182, Gm14523,
Gm7190, Thoc2, Dcaf12l1, Zdhhc9, Utp14a, Mospd1, Gm26312, Atp11c, Gm8501, Bgn, Slc6a8, Mecp2, ENSMUSG00000015290, Slc10a3, Dkc1, Eif2s3x, Klhl15, Yipf6, P2ry4, Snx12, Med12, Zmym3, Gm9097, ENSMUSG00000098968, Jpx,
Ftx, Atrx, Klhl4, Bex4, Tceal8, Tceal5, Morc4, Vcf2, Rps6ka3, Phka2, Gm15201, Bmx, Kdm5d, Gm37329, Gm37587, ENSMUSG00000098104, Rgs20, Rb1cc1, ENSMUSG00000090031, Alkal1, Pcmtd1, ENSMUSG00000103067, Snord87, Snhg6, ENSMUSG00000104025,
Ppp1r42, ENSMUSG00000095780, ENSMUSG00000088153, Slco5a1, Prdm14, Gm38223, Gm38380, Ncoa2, Lactb2, Rpl7, Rdh10, Gm38249, Pi15, Mcm3, Gm20587, Paqr8, Tram2, B3gat2, Gm10222, Gm28439, Gm28437, Gm28438, Lmbrd1, ENSMUSG00000099796, Gm7114,
Gm23453, Rab23, Gm37905, Dst, Gm38157, Gm38336, Fam168b, Gm28415, 1110002O04Rik, Gm8022, ENSMUSG00000102202, ENSMUSG00000102762, Kansl3, Cnnm3, Gm42417, Actr1b, ENSMUSG00000102231, Mgat4a, ENSMUSG00000102650, Lipt1, ENSMUSG00000092553, Gm3617, Snord89, Gm23722, ENSMUSG00000102471,
1700066B17Rik, Map4k4, Il1r1, Il1rl2, Slc9a2, Pou3f3, ENSMUSG00000060424, Gm20646, Mrps9, ENSMUSG00000041878, AI597479, Gm29041, Nck2, Uxs1, Gm26352, Col3a1, ENSMUSG00000105211, Gm8304, ENSMUSG00000095121, Gm28151, Gm8357, Cavin2, ENSMUSG00000101702, Gm37535, Myo1b,
Mfsd6, Gm16107, Akap19, Ormdl1, Pms1, Gm28778, Osgepl1, Sf3b1, Mob4, Mars2, Boll, Gm36986, Spats2l, Kctd18, Gm20257, Flacc1, ENSMUSG00000100236, Trak2, Stradb, Tmem237, ENSMUSG00000097573, Mpp4, Gm28411, Gm11576, ENSMUSG00000085965,
Gm37198, Pard3b, Gm29640, Gm29641, Gm37121, Gm20342, ENSMUSG00000077884, Gm22281, Mdh1b, ENSMUSG00000044689, ENSMUSG00000086836, Rpl31-ps24, Cryga, Gm28845, D630023F18Rik, Gm37755, Gm38218, Lancl1, Gm16076, Smarcal1, Cxcr1, Gm37503, Ttll4, Cyp27a1, Wnt6,
Gm16582, Cryba2, Slc23a3, Cnppd1, Zfand2b, Abcb6, Tuba4a, A630095N17Rik, Gm15179, Gm15178, Obsl1, Inha, Stk11ip, Gm5257, Mir6352, Epha4, Gm28386, Gm26263, Gm28387, ENSMUSG00000100562, Acsl3, Utp14b, Wdfy1, Gm28071, Gm37262,
Cul3, Nyap2, ENSMUSG00000087008, Gm9747, Tm4sf20, Gm47959, Ccl20, Gm18304, Gm37738, Trip12, Fbxo36, A630001G21Rik, Gpr55, 2810459M11Rik, Armc9, B3gnt7, Nucleolin, ENSMUSG00000073627, Nppc, Gm37967, Gm28375, Gm29372, Ngef, Scarna6, Usp40,
Gm15370, Ugt1a6a, Spp2, Gm37297, Gm37521, Ackr3, Gm28721, Gm28723, ENSMUSG00000101997, Twist2, Gm29101, Cops9, Ankmy1, Gm28086, Agxt, Mir6902, ENSMUSG00000101952, Fam174a, Gm29462, Rnf152, Gm17634, Gm37566, Phlpp1, Gm20753, ENSMUSG00000100247,
Bcl2, Gm28282, Gm26080, Rnu4atac, ENSMUSG00000107722, Gm28882, Gm8321, Gm3508, Ralb, Steap3, En1, Insig2, Lypd1, Gm37510, ENSMUSG00000099760, ENSMUSG00000101535, Gm37588, Zp3r, Dyrk3, Eif2d, Rab7b, Slc26a9, Rab29, Mdm4, Gm29257,
Zbed6, Zc3h11a, Gm37368, Atp2b4, Gm1627, Chit1, Ppfia4, Adipor1, Rabif, ENSMUSG00000101955, Lgr6, Timm17a, Ipo9, ENSMUSG00000102474, Phlda3, Zfp281, Platr23, ENSMUSG00000096432, ENSMUSG00000104145, 2310009B15Rik, Gm37045, Gm18553, Aspm, B3galt2, Uchl5,
Ro60, Pla2g4a, Rbm3-ps, Gm37764, Tpr, Odr4, Hmcn1, Gm37671, Gm47985, ENSMUSG00000103238, ENSMUSG00000100551, ENSMUSG00000100357, Niban1, Colgalt2, ENSMUSG00000079138, Shcbp1l, Npl, Gm29290, Gm29282, Gm9530, Ier5, Stx6, BC034090, Lhx4, Qsox1,
Cep350, ENSMUSG00000102833, Gm38113, Gm28693, Cryzl2, Sec16b, Gm4953, Cop1, Gm37212, Gm38126, Gm37362, Snord47, Gm50452, Gm25789, Snord80, Snord78, ENSMUSG00000105780, Gm37634, Cenpl, Dars2, Klhl20, Pigc, Gm38304, 2810442N19Rik, Mir214,
Mettl13, Fmo1, Gm22671, Gorab, Kifap3, Sele, Atp1b1, Gm37403, Gm32569, Tiprl, Adcy10, Gm38210, Mpzl1, Gm37469, Gm17976, Gm26665, Styxl2, Mael, Pogk, Gm37839, Ddr2, Uhmk1, 4930500M09Rik, ENSMUSG00000096310, ENSMUSG00000089838,
Sdhc, Apoa2, Fcer1g, Ufc1, Klhdc9, Cd84, Gm38164, Pex19, Casq1, Kcnj10, Slamf9, ENSMUSG00000088813, Crp, Gm7871, Ifi211, Or10aa1, Or6y1, Grem2, Rgs7, Kmo, Opn3, Chml, Mir350, ENSMUSG00000084749, Cep170,
Gm37106, Akt3, Zbtb18, Adss2, ENSMUSG00000104126, Gm38300, Cnst, Sccpdh, Itpkb, Stum, Acbd3, ENSMUSG00000085563, Ephx1, Gm37086, Cnih3, Gm37664, Gm37018, Fbxo28, ENSMUSG00000102234, Tlr5, ENSMUSG00000104419, Gm37800, Hlx, Mtarc1, Rab3gap2,
Eprs1, ENSMUSG00000097261, Gm37272, Gm37491, Gm37896, Kcnk2, Smyd2, Prox1os, Gm29678, Angel2, Gm38161, Gm2272, Traf5, Gm26879, Gm10516, Gm37055, A130010J15Rik, ENSMUSG00000089683, Hsd11b1, Camk1g, Plxna2, Gm38036, ENSMUSG00000082123, Gm21781, Gm16153,
Rmnd1, Dcph1, Nup43, Tab2, Ust, 4930598N05Rik, Gm48324, Adgb, Gm48697, Utrn, Ltv1, ENSMUSG00000112102, Adgrg6, ENSMUSG00000111888, Gm47703, Gm32283, Gm18557, Txlnb, Gm20655, Ccdc28a, ENSMUSG00000096977, Gm48546, Gm48563, Il22ra2, Map3k5,
Map7, Pde7b, Gm48189, 4930455C13Rik, Gm48385, Raet1e, H60b, ENSMUSG00000097012, Tbpl1, LOC139637970, Tcf21, ENSMUSG00000094033, Snora33, ENSMUSG00000080486, Taar2, Stx7, Ccn2, Akap7, Gm36908, Samd3, Gm48864, Arhgap18, Gm36962, Gm22811, ENSMUSG00000096841,
Rnf146, Gm30698, Ncoa7, ENSMUSG00000111778, Gm47831, Gm47935, Rsph4a, Trappc3l, Gm47485, Tspyl4, Gm26564, Nt5dc1, Gm48197, Fyn, Gm16210, Mfsd4b3-ps, Fig4, Ak9, Ccdc162, Cep57l1, Sesn1, ENSMUSG00000111131, Snx3, Bend3, Crybg1,
Gm48061, Gm5950, Gm47392, D030045P18Rik, Gm35430, Ascc3, Sim1, Vgll2, Nus1, Pln, Fam184a, Tbc1d32, Gja1, Ranbp2, Septin10, Gm53043, P4ha1, Oit3, Dnajb12, Chst3, Pldi, Pcbd1, ENSMUSG00000104762, Adamts14, Prf1,
Eif4ebp2, Gm47919, Vps26a, Srgn, Ddx50, Pbld1, Mypn, Gm26359, Nrbf2, Egr2, ENSMUSG00000112619, 4930543I11Rik, Rtkn2, ENSMUSG00000111941, Cdk1, ENSMUSG00000112414, Bcr, Gm5779, Gstt3, Gm20441, Gstt1, Prmt2, 2610028H24Rik, ENSMUSG00000085468, Pofut2,
Gm10941, Slx9, Itgb2, Gm49325, Icosl, Gatd3a, Gm47992, Gm56820, Mir6410, Casp14, Gm30400, 2610008E11Rik, Vmn2r83, Shc2, Gm47163, Cdc34, Palm, E130317F20Rik, Kiss1r, Cnn2, Sbno2, Stk11, Efna2, Gm15122, Pcsk4,
Reep6, Gm15124, Gm15123, Gm47793, Uqcr11, Csnk1g2, Mob3a, Izumo4, Gng7, Sgta, ENSMUSG00000085779, Nmrk2, Apba3, Dohh, Gm47697, Gna11, BC024063, AU041133, Zfp938, Uqcc6, Txnrd1, Gm38560, ENSMUSG00000112084, ENSMUSG00000088270, 1500009L16Rik,
Gm34184, Gm47253, Nuak1, Gm47962, ENSMUSG00000089451, Ric8b, Cry1, Pwp1, Prdm4, ENSMUSG00000112613, 4930486F22Rik, Gm16268, Stab2, Gm30073, Nup37, Parpbp, Spic, Gas2l3, Nr1h4, Actr6, Slc25a3, ENSMUSG00000098394, ENSMUSG00000099136, ENSMUSG00000098891, Hal,
Metap2, Cep83, Cep83os, Plxnc1, Gm48882, 2310039L15Rik, Gm47667, Gm33377, Gm24433, Eea1, Btg1, 4930556N09Rik, Lum, ENSMUSG00000112647, Gm34921, Gm35722, ENSMUSG00000104558, Myf6, Pawr, Gm36283, Syt1, 9230102K24Rik, Gm23698, Zdhhc17, Rpl6l,
Gm17849, ENSMUSG00000112706, Gm20758, Caps2, Trhde, Tph2, Tmem19, Rab3ip, Cct2, Mdm2, ENSMUSG00000112458, Dyrk2, Gm34045, Cand1, Grip1, Llph, Msrb3, ENSMUSG00000086522, Gm48591, Rassf3, ENSMUSG00000111926, Gm47582, Gm23664, B4galnt1, Dtx3,
F420014N23Rik, Mbd6, Stac3, ENSMUSG00000086499, Rdh9, Rdh7, Gm15905, ENSMUSG00000093245, Mir677, Apof, Pan2, Gm29585, ENSMUSG00000105001, Pa2g4, Pmel, Mmp19, Dnajc14, ENSMUSG00000097691, Or6c2b, ENSMUSG00000087111, Pik3ip1, Gm12592, Limk2, Rnf185, 8430429K09Rik,
Gal3st1, Sec14l4, Tbc1d10a, Gm11961, Ascc2, Nf2, Thoc5, Gm24958, ENSMUSG00000104880, Znrf3, Gm11963, Dbnl, Pgam2, Ogdh, Gm22123, Gm11990, Grb10, Sec61g, Fbxo48, Eldr, ENSMUSG00000083752, Dnaaf10, Gm12030, Rab1a, Gm22807,
ENSMUSG00000082157, Peli1, Gm12041, Gm12042, Ugp2, Gm12043, Wdpcp, Mdh1, ENSMUSG00000085803, Gm12055, ENSMUSG00000077621, ENSMUSG00000092626, ENSMUSG00000088010, ENSMUSG00000085665, Xpo1, 1700030C12Rik, Gm47279, Gm12062, ENSMUSG00000085167, Bcl11a, ENSMUSG00000086439, Fancl, Gm12713, Pnpt1, Ppp4r3b,
ENSMUSG00000086725, Asb3, Gpr75, Gm17332, ENSMUSG00000085772, Gm12107, Rhbdf1, Ubtd2, Fgf18, Tlx3, Gm12116, Ranbp17, Kcnip1, 4930403D09Rik, Insyn2b, Spdl1, ENSMUSG00000085090, Tenm2, Hmmr, Ccng1, C1qtnf2, Gm12153, 4930597A21Rik, Mir7239, ENSMUSG00000086981,
Trim41, Mgat1, Flt4, Mapk9, Gm12195, Ltc4s, Maml1, Canx, Zfp879, Zfp354b, Rmnd5b, Jade2, ENSMUSG00000108218, Or2y6, Skp1, Gm12207, Fstl4, Aff4, Slc22a5, Slc22a4, ENSMUSG00000060068, Csf2, Gm12224, Gm24198, Anxa6,
Gm2a, Sparc, G3bp1, ENSMUSG00000065806, ENSMUSG00000089280, Gm12249, Cnot8, Irgm2, ENSMUSG00000087347, Or2t44, Snap47, Med9, Med9os, 4930412M03Rik, Mir6921, Gm12265, ENSMUSG00000098349, Drc3, Llgl1, Top3a, Shmt1, Dhrs7b, Map2k3, Map2k3os, Gm45605,
Rnf112, Prpsap2, ENSMUSG00000072847, Adora2b, Zswim7, Ttc19, Snord49b, Snord49a, ENSMUSG00000077457, 2410006H16Rik, ENSMUSG00000085762, ENSMUSG00000085170, Lrrc75a, Mmgt2, ENSMUSG00000085532, Cox10, ENSMUSG00000087497, Map2k4, Zkscan6, Shisa6, Rcvrn, Glp2r, ENSMUSG00000055134, Ndel1, Arhgef15,
Slc25a35, Ctc1, Tmem107, Gucy2e, Kdm6b, Mir467f, Tnfsfm13, Tnfsf12, Chrnb1, Eif5a, Ybx2, Phf23, Dvl2, Asgr1, Mgl2, Gm12311, Arrb2, Cxcl16, Zmynd15, Gltpd2, Psmb6, Gm40193, Eno3, Rpain, Nup88,
Dhx33, Derl2, Mis12, Smim48, Gm48818, Txndc17, 4933427D14Rik, Slc13a5, ENSMUSG00000084599, Xaf1, Ggt6, Spns2, ENSMUSG00000089224, P2rx1, Ctns, Shpk, Ccdc92b, Cluh, Gm24211, Srr, Ovca2, Rtn4rl1, Serpinf2, Mir22, Mir3971,
Pitpna, Dbil5, Gemin4, Tmigd1, Blmh, ENSMUSG00000088913, Nsrp1, Mir423, ENSMUSG00000081451, Phf12, Traf4, Mir7653, Rpl23a, ENSMUSG00000065676, Snord4a, Bltp2, Aldoc, Poldip2, Vma12, Tmem97, Gm17235, Gm11196, Nos2, Gm44787, Nf1
